Organism: Danio rerio
Source: Alliance of Genome Resources curated wild-type expression
Aspect: zebrafish anatomy

Genes expressed here (8):
- atoh1a (atonal bHLH transcription factor 1a): (Segmentation:26+ somites, RNA in situ) PMID:17166920; (Pharyngula:Prim-15, RNA in situ) PMID:17166920
- atoh1b (atonal bHLH transcription factor 1b): (Pharyngula:Prim-15, RNA in situ) PMID:17166920; (Segmentation:26+ somites, RNA in situ) PMID:17166920
- atp1b2b (ATPase Na+/K+ transporting subunit beta 2b): (Larval:Protruding-mouth, RNA in situ) PMID:18799547
- dacha (dachshund a): (Hatching:Long-pec, RNA in situ) PMID:15898063; (Pharyngula:Prim-5, RNA in situ) PMID:15898063
- eya4 (EYA transcriptional coactivator and phosphatase 4): (Pharyngula:Prim-5, RNA in situ) PMID:18799547; (Pharyngula:Prim-25, RNA in situ) PMID:18799547; 2 more
- igfbp3 (insulin like growth factor binding protein 3): (Pharyngula:Prim-15, RNA in situ) PMID:15550380; (Hatching:Long-pec, RNA in situ) PMID:15550380
- myo7aa (myosin VIIAa): (Pharyngula:Prim-5, RNA in situ) PMID:23571216; (Segmentation:26+ somites, RNA in situ) PMID:25758224
- ncs1a (neuronal calcium sensor 1a): (Larval:Protruding-mouth, RNA in situ) PMID:15898063; (Hatching:Long-pec, RNA in situ) PMID:15898063

Further genes annotated to more specific terms (5):
dla, dlb, dld, jag2b, sox2

Structure: immature anterior macula
Is an otic sensory epithelium that will develop into the mature anterior macula.
Identifier: ZFA:0001096
Synonyms: immature anterior maculae
Parent terms: is a anatomical entity; is a otic sensory epithelium; part of immature macula
Child terms with annotated genes: immature hair cell anterior macula (5)
